Organism: Mus musculus
Source: Gene Ontology annotations
Aspect: biological process
Evidence codes: IEA electronic annotation; IMP mutant phenotype; ISO sequence orthology

Genes annotated directly (2):
- Hmgb1 (high mobility group box 1): involved in, IMP PMID:18631454; IEA; ISO
- Marchf7 (membrane associated ring-CH-type finger 7): acts upstream of or within, IMP PMID:15670816

Further genes annotated to more specific terms (18):
Irak3, Runx1, Foxp3, Cd3e, Nr5a2, Phlpp1, Tgfbr2, Ccr7, Havcr2, Pdcd1, Foxj1, Tnfrsf14, Itch, Il2ra, Cd86, Btla, Ido1, Cblb

GO term: regulation of tolerance induction
Any process that modulates the frequency, rate, or extent of tolerance induction.
Identifier: GO:0002643
Parent terms: is a regulation of immune system process
Regulates: regulates tolerance induction
Child terms with annotated genes: negative regulation of tolerance induction (2); positive regulation of tolerance induction (9); regulation of central tolerance induction (1); regulation of tolerance induction to self antigen (2); regulation of tolerance induction dependent upon immune response (4); regulation of B cell tolerance induction (2); regulation of T cell tolerance induction (13); regulation of lymphocyte anergy (8); regulation of macrophage tolerance induction (1)
